Gene list: short sternum
Species: Mus musculus (genes given as human orthologs)
Database: Harmonizome dataset MPO Gene-Phenotype Associations
Description: Decreased inferosuperior length of the sternum. (Human Phenotype Ontology, HP_0000879)
Link: http://www.informatics.jax.org/searches/Phat.cgi?id=MP:0004321
Set type: phenotype
Association: gene-phenotype associations from phenotyping studies of knockout mice
Measurement: association by various assays depending on phenotype

Genes (29):
BPNT2 CACNA1S CCN2 CHUK COL27A1 DCHS1 EN1 FAT4 FGF9 FGFRL1 GLI2 GLI3 IGF2R IRF6 MKS1 MYF5 MYOG PDS5B PSEN1 PSIP1 PTHLH SIK3 SMARCAD1 SOX5 SOX9
SULF1 TMEM107 TRPS1 ZEB1
